# 16357148-Table1b

Organism: Homo sapiens
Source: Harmonizome dataset GeneSigDB Published Gene Signatures
Set type: PubMedID
Association: gene-PubMedID associations by PubMedID of publication reporting gene signature
Measurement: association by data aggregation

Genes (33):
ACTN4, AKR1B10, BAD, BNIP3L, CCK, CDC42BPB, CDC6, CDK2, CDK4, CENPF, CKS1B, DNAJC9, E2F1, EPS8, ERBB2, H2AX, HSBP1, HSPA2, KYNU, MAPK8, NCOR2, PRC1, PTP4A2, PTPN12, S100A9,
SAP18, STC1, TFPI2, TGFBR2, TXNIP, TYMS, XRCC5, YWHAZ

Study: PMID:16357148
Link: http://genesigdb.org/genesigdb/signaturedetail.jsp?signatureId=16357148-Table1b
